linear skin defects with multiple congenital anomalies 2
Homo sapiens, GenCC gene-disease validity submissions

Identifier: MONDO:0010474

Genes (1):
- COX7B (cytochrome c oxidase subunit 7B): strong (x-linked, Labcorp Genetics (formerly Invitae)) PMID:23122588; definitive (x-linked, G2P) PMID:9747372 PMID:23122588
